Organism: Drosophila melanogaster
Source: Gene Ontology annotations
Aspect: biological process
Evidence codes: IMP mutant phenotype

Genes annotated directly (1):
- mir-8 (mir-8 stem loop): involved in, IMP PMID:26077448; IMP PMID:26760955

GO term: mesenchymal to epithelial transition
A transition where a mesenchymal cell establishes apical/basolateral polarity, forms intercellular adhesive junctions, synthesizes basement membrane components and becomes an epithelial cell.
Identifier: GO:0060231
Synonyms: epithelial cell differentiation from mesenchymal cell; mesenchymal-epithelial transition
Parent terms: is a epithelial cell differentiation
